Organism: Homo sapiens
Source: Harmonizome dataset GAD Gene-Disease Associations
Set type: disease
Association: gene-disease associations curated from genetic association studies
Measurement: genetic association by data aggregation from genome-wide association and other genetic association studies

Genes (128):
GRIA3 GLUL SLC6A3 MAOB SLC1A1 GRM6 GLUD1 DRD5 SYT11 SOD2 CHRNA2 NR3C1 SCAP DRD1 CHRM3 SLC6A4 SLC18A1 TPH2 INSIG2 PPP3R2 CHRNA9 GRM2 CCKAR CCL2 RGS9
HTR5A RELN HTR2B SREBF2 INSIG1 GRIN3A CHRNB2 HRH3 ACHE GRIN3B INS CHRNA3 GRIN2D HTR2A CHRM1 CHRNA4 HTR3A GRM7 GRM3 HTR6 LEPR GNB3 DRD2 SLC1A3 CHRM4
GSK3A SLC17A6 CHRM5 GRIN1 GSK3B NTRK2 HTR7 NOTCH4 CHRNA10 TH LEP SREBF1 GLUD2 HTR2C SLC17A7 DRD4 TNF CHRNB3 BCHE HNMT GRIA4 GRM4 GRM5 FAAH HTR1F
GRM8 BDNF CHRNB4 ZDHHC8 ADRB3 ACE MTHFR GAD1 GRIA1 GRIA2 CHRNA7 CHRNA5 CNR1 SYT4 SLC18A2 PPP3R1 RIMS1 HTR1D SRC CHRNA6 HTR1B GRM1 CAMK2B PPP1R1B SLC1A6
PRNP HRH2 SNAP25 HRH1 GLS HTR1E COMT GRIN2B GRIN2A TPH1 HTR1A DDC MAOA GAD2 CAMK2A SLC1A2 HRH4 HDC CACNG2 ADRB2 SOD1 HTR4 FTO HTR3B ADRA2A
GRIN2C DRD3 CHAT

Gene set: weight gain
